Organism: Drosophila melanogaster
Source: FlyEnrichr library GO Biological Process GeneRIF
Set type: genes linked to the term through PubMed papers that mention both

Genes (10):
Crz, 34039, Tps1, Hr38, Treh, TkR99D, gbb, slo, CkIalpha, Ac78C

Gene set: regulation of trehalose metabolic process (GO:0090062)
